Gene list: inhibitory synapse assembly
Species: Homo sapiens
Database: Harmonizome dataset GO Biological Process Annotations 2023
Link: http://amigo.geneontology.org/amigo/term/GO_1904862
Set type: biological process
Association: gene-biological process associations from curated gene annotations
Measurement: association by literature curation

Genes (14):
- HAPLN4 (hyaluronan and proteoglycan link protein 4)
- FGF13 (fibroblast growth factor 13)
- CBLN4 (cerebellin 4 precursor)
- GABRA1 (gamma-aminobutyric acid type A receptor subunit alpha1)
- GABRB3 (gamma-aminobutyric acid type A receptor subunit beta3)
- NPAS4 (neuronal PAS domain protein 4)
- GABRG2 (gamma-aminobutyric acid type A receptor subunit gamma2)
- LGI2 (leucine rich repeat LGI family member 2)
- SRGAP2C (SLIT-ROBO Rho GTPase activating protein 2C)
- GABRA2 (gamma-aminobutyric acid type A receptor subunit alpha2)
- GABRB2 (gamma-aminobutyric acid type A receptor subunit beta2)
- WNT5A (Wnt family member 5A)
- SRGAP3 (SLIT-ROBO Rho GTPase activating protein 3)
- PLXNB1 (plexin B1)
